Organism: Homo sapiens
Source: DisGeNET, curated associations
Class: Disease or Syndrome

Associated genes (5):
- TP53 (tumor protein p53): score 0.40; CTD; 2 papers
- CAT (catalase): score 0.30; CTD; 1 papers
- MPO (myeloperoxidase): score 0.30; CTD; 1 papers
- NFE2L2 (NFE2 like bZIP transcription factor 2): score 0.30; CTD; 1 papers
- KEAP1 (kelch like ECH associated protein 1): score 0.30; CTD; 1 papers

Disease: Keratosis
UMLS: C0022593
